# intestinal D-glucose absorption (GO:0001951)

Organism: Mus musculus
Source: miEAA, GO Annotations indirect mature

microRNAs (4):
mmu-miR-495-3p mmu-miR-669f-3p mmu-miR-1192 mmu-miR-1912-3p
